Organism: Homo sapiens
Source: Enrichr library Reactome Pathways 2024
Set type: genes taking part in a curated pathway
Resource: https://reactome.org/download-data

Genes (12):
- CGA (glycoprotein hormones, alpha polypeptide)
- CGB3 (chorionic gonadotropin subunit beta 3)
- FSHB (follicle stimulating hormone subunit beta)
- INHA (inhibin subunit alpha)
- INHBA (inhibin subunit beta A)
- INHBB (inhibin subunit beta B)
- INHBC (inhibin subunit beta C)
- INHBE (inhibin subunit beta E)
- LHB (luteinizing hormone subunit beta)
- PCSK1 (proprotein convertase subtilisin/kexin type 1)
- POMC (proopiomelanocortin)
- TSHB (thyroid stimulating hormone subunit beta)

Gene set: Peptide Hormone Biosynthesis
